# gene expression

Organism: Drosophila melanogaster
Source: Gene Ontology annotations
Aspect: biological process
Further genes annotated only to more specific terms: 2100
Evidence codes: IEA electronic annotation; IMP mutant phenotype

The process in which a gene's sequence is converted into a mature gene product (protein or RNA). This includes the production of an RNA transcript and its processing, as well as translation and maturation for protein-coding genes.

Genes annotated directly (3):
- lncRNA:CR32730 (long non-coding RNA:CR32730): involved in, IMP PMID:41472614
- PNUTS (Phosphatase 1 nuclear targeting subunit): involved in, IMP PMID:24204300
- tj (traffic jam): involved in, IMP PMID:19812547

Genes annotated directly: involved in, IEA (7):
CG8097, Pcf11, lark, TfIIB, CG9915, eIF4A, CG7483

Identifier: GO:0010467
Parent terms: is a macromolecule biosynthetic process
Child terms with annotated genes: production of molecular mediator of immune response (2); DNA-templated transcription (314); RNA processing (745); mRNA export from nucleus (42); protein maturation (352); mitochondrial gene expression (156); protein biosynthetic process (729); gene expression involved in extracellular matrix organization (1)
